Organism: Drosophila melanogaster
Source: Alliance of Genome Resources curated wild-type expression

Genes expressed here (3):
- ems (empty spiracles): (embryonic stage 14, in situ reporter) PMID:8094700; (embryonic stage 15, in situ reporter) PMID:8094700; 5 more
- trh (trachealess): (embryonic stage 14, RNA in situ) PMID:8557189; (embryonic stage 13, RNA in situ) PMID:8557189; 6 more
- Mp (Multiplexin): (embryonic stage 16, RNA in situ) PMID:19469789

Structure: filzkorper
Fine cuticular thread that lines the spiracular chamber.
Identifier: FBbt:00000434
Synonyms: felt
Parent terms: is a cuticular specialization; part of spiracular chamber
